DHX9
Homo sapiens, miEAA, miRTarBase mature

microRNAs (7):
hsa-let-7a-5p hsa-let-7b-5p hsa-let-7c-5p hsa-miR-149-5p hsa-miR-25-3p hsa-miR-505-3p hsa-miR-93-3p
